# regulation of cell differentiation (GO:0045595)

Organism: Caenorhabditis elegans
Source: WormEnrichr library GO Biological Process AutoRIF Predicted zscore
Set type: genes predicted for the term from their co-expression with genes already linked to it

Genes (200):
agt-2, alg-2, ani-1, aph-1, apr-1, arle-14, arrd-4, asd-1, bath-39, baz-2, bed-1, blos-9, brf-1, C02F12.8, C04A11.2, C05D9.7, C06A5.3, C33A11.2, C50F2.2, cam-1, cbp-1, cdc-14, cdc-25.2, cdk-8, ced-4,
ceh-36, ceh-45, ceh-58, ceh-6, chd-7, cic-1, cids-2, citk-1, cki-2, cls-3, cnk-1, coh-1, cyk-4, daf-1, daf-18, daf-19, dcap-2, dmd-9, dpff-1, dpy-21, dpy-28, dvc-1, efn-4, egl-27, epc-1,
F11C1.7, F12A10.8, F12F6.1, F23D12.2, F23H11.2, F25H9.2, F28C10.3, F31A3.5, F31B9.3, F33E2.5, F33H2.2, F39G3.3, F54A3.6, F56C11.5, F59E12.9, fbxc-40, fsn-1, gei-6, gid-1, gls-1, grk-1, hcp-6, hil-5, hmp-2, hmr-1,
hpl-1, hsf-1, hst-6, igcm-4, ing-3, ints-9, inx-7, jhdm-1, jmjd-2, K09E3.7, K10C3.4, kbrl-1, kin-4, lag-1, lat-1, let-526, lron-11, lsd-1, lsy-12, mab-20, mbk-2, mbtr-1, mcd-1, mcm-7, meg-2,
mes-4, mex-5, mig-38, mig-5, mob-3, mrg-1, mtm-3, mys-1, mys-2, mys-4, nfyb-1, nfyc-1, nhr-20, nhr-71, nlr-1, noca-1, npp-8, num-1, otub-4, pbrm-1, pcaf-1, peli-1, perm-3, picc-1, pis-1,
pqe-1, pqn-41, pqn-51, pqn-59, pqn-65, puf-6, R04E5.9, R05D3.8, R09F10.3, R11H6.2, R12B2.2, rbr-2, rde-10, rgs-5, rnp-1, rom-4, rsa-2, sax-3, scpl-3, set-16, set-20, sgo-1, smk-1, spat-3, spr-5,
srgp-1, sumv-1, sup-17, supr-1, sur-2, swsn-4, swsn-7, T09B4.5, T09B9.1, T25B9.8, T26C12.3, tag-266, tam-1, tbp-1, tbx-2, tbx-36, ten-1, tlk-1, tmem-39, tol-1, trcs-2, tres-1, ulp-2, unc-26, unc-40,
unc-69, unc-71, unc-84, vab-1, wapl-1, wdr-20, wnk-1, xpo-1, Y106G6H.16, Y50D4C.6, Y50D7A.8, Y55F3AM.5, Y67H2A.10, ZC13.1, ZC53.1, zfp-1, zipt-11, ZK512.1, ZK829.9, ZK973.11, znf-236, ztf-18, ztf-3, ztf-6, ztf-8
